CACNG6 IDG ionchannel ARCHS4 coexpression
Homo sapiens, Enrichr library ARCHS4 IDG Coexp

Set type: genes whose expression correlates most with the named gene across public RNA-seq samples
Resource: http://amp.pharm.mssm.edu/archs4

Genes (299):
ACTA1, ACTN2, ACTN3, ADH7, ADSS1, AGL, ALDH3A1, ALDH3B1, AMPD1, AMY1C, ANKRD2, ANKRD23, APOBEC2, APOBEC4, AQP5, ART1, ASB10, ASB12, ASB2, ATP2A1, ATP2A2, BIN1, BPIFA1, BPIFB1, C10orf71,
C11orf16, C11orf97, C1orf87, C7orf57, CA3, CABCOCO1, CACNA1S, CACNB1, CACNG1, CAND2, CAPN3, CAPS, CAPSL, CASQ1, CAV3, CCDC146, CCDC17, CCDC170, CCDC190, CCDC33, CCDC78, CD164L2, CDHR3, CDS1, CELSR1,
CFAP100, CFAP126, CFAP141, CFAP157, CFAP184, CFAP263, CFAP43, CFAP45, CFAP46, CFAP52, CFAP57, CFAP61, CFAP65, CFAP70, CFAP73, CFAP77, CFAP90, CFAP91, CHRNA10, CHST9, CIBAR2, CIMAP1B, CIMAP3, CIMIP1, CKM,
CKMT2, CLIC5, CLIC6, CLXN, CNGA4, COQ8A, CORO6, COX6A2, COX7A1, CR392000.1, CRACDL, CROCC2, CSRP3, CXCL17, CYP2F1, CYP4B1, DCAF6, DCDC2B, DES, DHRS7C, DLEC1, DNAAF1, DNAAF3, DNAAF8, DNAH10,
DNAH12, DNAH2, DNAH3, DNAH5, DNAH9, DNAI1, DNAI2, DNAJA4, DRC1, DRC3, DRC7, DTHD1, DUSP13B, DUSP26, DUSP29, ECRG4, ECT2L, ENO3, ERICH3, FAM216B, FAM81B, FBP2, FBXO40, FHAD1, FHL1,
FHL3, FITM1, FOXJ1, FXYD1, FYCO1, GAMT, GAS2L2, GSTA2, GYS1, HHATL, HJV, HOATZ, HRC, HSPB6, IDI2, JPH1, JPH2, KBTBD13, KCNJ12, KLHL38, KLHL40, KLHL41, LBX1, LDB3, LDLRAD1,
LMOD2, LOC102723475, LRRC10B, LRRC14B, LRRC20, LRRC23, LRRC30, LRRC39, LRRC46, LRRC71, MACROD1, MAP3K19, MAPK15, MB, MORN5, MS4A8, MSMB, MSS51, MUC5AC, MYADML2, MYBPC1, MYBPC2, MYF6, MYH2, MYH7,
MYL1, MYL11, MYL2, MYL3, MYLK2, MYO18B, MYOM1, MYOM2, MYOT, MYOZ1, MYOZ3, MYPN, NHLRC4, NMRK2, NRAP, NT5C1A, NWD1, OBSCN, ODAD1, ODAD2, ODAD3, ODAD4, PACSIN3, PDLIM3, PEBP4,
PERM1, PFKFB1, PGAM2, PGM1, PIERCE1, PLEKHG7, PLEKHS1, PLPP7, PPDPFL, PPP1R3C, PRDX5, PRKAG3, PROB1, PRR29, PTP4A3, PYGM, RBM24, ROPN1L, RP11-451G4.2, RP11-467J12.4, RP11-766F14.2, RPL3L, RPL7P3, RRAD, RSPH1,
RSPH4A, RTN2, RYR1, S100A1, SAXO2, SCGB1A1, SCGB3A1, SCN4A, SEMA6C, SGCA, SH3BGR, SHISA4, SLC25A4, SLC44A4, SLN, SLPI, SMCO1, SMPX, SMTNL1, SMTNL2, SMYD1, SNTA1, SNTN, SPAG17, SPAG6,
SPAG8, SPATA18, SPEF1, SPEG, SRL, STAC3, STOML3, STYXL2, SVIL, SYNPO, SYNPO2L, SYPL2, TACC2, TCAP, TCEA3, TEKT1, TEKT4, TMEM190, TMEM231, TMEM38A, TMEM52, TMOD4, TNNC1, TNNC2, TNNI1,
TNNI2, TNNT1, TNNT3, TPM2, TPPP3, TRDN, TRIM54, TRIM7, TSPAN1, TUBA4B, TXLNB, UBXN10, UCP3, UNC45B, USP13, VGLL2, VWA3B, WDR38, WFDC2, WFDC6, WNT9A, YBX3, YIPF7, ZMYND10
